# Elevated circulating calcitriol concentration

Organism: Homo sapiens
Source: Human Phenotype Ontology gene annotations

The concentration of calcitriol in the blood circulation is above the upper limit of normal.

Genes with this phenotype in their diseases (6):
- CLCN5 (Cl-/H+ antiporter 5): X-linked recessive hypophosphatemic rickets (OMIM:300554); Dent disease type 1 (OMIM:300009)
- GALNT3 (polypeptide N-acetylgalactosaminyltransferase 3): tumoral calcinosis, hyperphosphatemic, familial, 1 (OMIM:211900, 5/5)
- KL (klotho): tumoral calcinosis, hyperphosphatemic, familial, 3 (OMIM:617994, 1/1)
- SLC34A1 (solute carrier family 34 member 1): Fanconi renotubular syndrome 2 (OMIM:613388, 2/2); Hereditary hypophosphatemic rickets with hypercalciuria (ORPHA:157215, very frequent)
- SLC34A3 (solute carrier family 34 member 3): Hereditary hypophosphatemic rickets with hypercalciuria (ORPHA:157215, very frequent); hereditary hypophosphatemic rickets with hypercalciuria (OMIM:241530, 4/5)
- VDR (vitamin D receptor): vitamin D-dependent rickets, type 2A (OMIM:277440)

Identifier: HP:0031415
Synonyms: High serum 1,25-dihydroxycholecalciferol; High serum 1,25-dihydroxyvitamin D3; High serum calcitriol; Increased serum 1,25-dihydroxyvitamin D3; Increased serum calcitriol
Parent terms: is a Abnormal circulating vitamin D concentration
